Organism: Drosophila melanogaster
Source: Alliance of Genome Resources curated wild-type expression

Genes expressed here (1):
- fru (fruitless): (adult stage, in situ reporter) PMID:20832311

Structure: adult fruitless pSG-b neuron
Adult fruitless neuron with its soma in the gnathal ganglion and arborization mainly in the ipsilateral dorsal subesophageal zone (Cachero et al., 2010). There are approximately 12 of these cells per hemisphere (Cachero et al., 2010).
Identifier: FBbt:00110515
Synonyms: fru-pSG-b; pSG-b neuron
Parent terms: is a fruitless expressing neuron; is a gnathal ganglion neuron; is a adult CNS neuron
